Sumo2 (small ubiquitin-like modifier 2) (part 2 of 2)
Mus musculus, TFLink, small- and large-scale evidence

Targets, continued:
Trmt1, Tecpr2, Asphd2, Sycp2, Pot1a, Spcs2, Haus8, Mtus1, Edrf1, Hoxc10, Tbx18, Sobp, Rwdd3, Rxrb, Prr12, Grb10, Mei4, Cntd1, Ddx3x, Hist1h2ap, Ralb, Anapc15-ps, Adgrv1, Tmco4, Zkscan6,
Zng1, Lipe, Hs3st4, Lta4h, Smarca4, Mrpl10, Mterf1a, Ncoa4, Rab6a, Slc20a1, Gltp, Zdhhc14, Rab31, Atp6v0d1, Zbed4, Tcfl5, Plek, Gm29427, Map3k5, Rpl7, Ftl1, Cyp1b1, Hoxb2, Ddx1, Gnptab,
Rad51ap2, Rnaseh2c, Grap, Cep63, Snapin, Yars2, Kat8, Exo1, Nol8, Ttc21a, Nudt6, Eif1ad, Gck, Zbtb8os, Rybp, Znrf2, Xrcc3, Snx18, Bnip1, Tspan32, Mapk6, Epb41, Fbxo33, Itpr3, Mrpl54,
Knstrn, Smg8, Zfp458, Asb15, Pisd, Cd53, Dhrs13, Radil, Cox19, Zbtb14, Mroh2a, Lin54, Syce1, Rpp30, Evx2, Faf1, Nudt18, Kmt2a, Zfp282, Slc35a5, Nudt19, Sil1, Hivep2, Astl, Teddm2,
Cenpn, Szt2, Acbd4, Zfp472, Gad1, Zfp367, Rab3il1, Usp45, C2cd3, Rcc1, Dst, Rpf2, Atp2b2, Meiob, Snhg16, Tti2, Mettl26, Etv5, Ehd1, Cox4i1, Wdsub1, Psmb8, Hus1, Malsu1, Exoc8,
Kcnj11, Dmrtb1, Plcg2, Traf6, Prcp, Klf16, Cd209d, Pdxdc1, Gnptg, Dnajc1, Mark4, Mpdz, Stxbp3, Lmo4, Cnot6l, Zfp455, Gtf2ird2, Irgq, Odad1, Cacna1s, Ccdc40, Akap11, Nom1, Armc8, Zfp235,
Tmem230, Prr5l, Vcan, B2m, Npff, Cox16, Rbmxl2, Lasp1, Cep68, Cd47, Shisa4, Casp9, Arfgap2, Scara5, Agpat2, Mtf1, Rraga, Pak4, Zhx2, Zfp809, Tktl2, Mllt3, Ulbp1, Tpm4, Gm10837,
Nlrp12, Kctd4, Ndufaf7, Rab2b, Trmt112, Tnfrsf12a, Cntln, Plek2, Zpr1, Ino80d, Nop14, Myb, Dpp7, Rasa4, Cdk8, Emc6, Hmx3, Sbf1, Mtss2, Gas2, Hfm1, Sat1, Pmpcb, Ywhab, Ldah,
Mcoln1, Gtf2i, Rgcc, Chek2, Zkscan17, Becn1, Chst12, Zc3h11a, Ubap2l, Bahcc1, Ergic1, Cenpv, Pabpc4, Specc1, Cnih1, Spaca6, Oser1, Prodh2, Bcl7b, 9930022D16Rik, Mknk1, Zfp644, Alg12, Chid1, Smchd1,
Cdk5rap2, Uevld, Rubcnl, Birc3, Got2, Kbtbd6, Zfp408, Chn2, Drd1, Amfr, Myo5a, Rnf149, Pkn2, 1700001O22Rik, Cdk6, Niban1, Rex1bd, Rps25, Rasl2-9, Pcdhga1, Jak1, Ssc4d, Exd2, Ralgps2, Gnas,
H2bc7, Pla2g4e, Tpd52l2, Boll, Piwil1, Ube2v2, Ogt, Exoc5, Pi15, Rhbdd3, Ctdsp1, Zfpl1, Ccdc187, H2ac7, Ier3, Pex12, Fdx2, Taf7l, Klhdc3, Larp1, Lacc1, Farsb, Slc66a2, Cfap54, Matk,
Kat6b, Dus2, Sar1b, Zfp64, Bola1, Vopp1, Poc1a, Zfp871, Gtpbp10, Tbc1d10b, Rpl36, Atp2a3, Tnfaip8l2, Ptpn20, Uhrf2, Ptma, Zfp729a, Ddias, Ifitm6, Gm9776, U2surp, Ddx59, Kcnh4, Slc36a4, Pxn,
Rrp1, Foxl1, Scpep1, Pfkfb3, Phlda3, Mx2, Gosr2, Myl3, Pacsin1, Mc5r, Lamtor4, Rpl6, AA474408, Rnf216, Cep164, Fbxw10, Rpl10a, Rnf44, Rps6ka2, Emc3, Auts2, Dbn1, Wfs1, Tmem160, Fuca1,
Tsga10, Brme1, Eri2, Yju2, Ercc6, Mtg1, Spink10, Snapc1, Zfp276, Slc25a10, Abce1, Pakap, Slc2a4, A330017A19Rik, Atxn2, Poc1b, Dzip3, Cirbp, Zbtb32, Slc38a10, Wdr18, Mavs, Zfp825, Gm10160, Rasa1,
Abcb8, Lcorl, H2ac12, Gab3, Vezt, Rb1, Sik2, Desi2, Pole4, Xndc1, Nnat, Zfp563, Gm10778, Pacrg, Ndufaf4, Steap1, Flnb, Mapkbp1, Ppp2r5e, Cnih3, Chic2, Dtnb, Gcdh, Cfap57, Sec61g,
Upp2, Sh3d19, Dph5, Zc3h3, Necap2, Mab21l3, Trem3, Ppp1r12a, Mcm7, Zdhhc6, Me2, Cacng3, Gm10720, Pgrmc2, Tigd5, Phactr4, Kif21a, Ecd, Tomt, Crebzf, Rassf1, Insig1, Zzef1, Mrpl41, Sec11a,
Stard13, Relt, Mtcl2, Cryzl2, Agpat5, Popdc2, Ccdc107, Ttc17, Pfkfb2, Fosl2, Tbl1xr1, Uqcc3, Cwc15, Sun1, Pals1, Cfl2, Qpct, Ahdc1, Myorg, Lonrf1, Klf10, Dlk1, Ccl3, Oxa1l, Tcp11l2,
Map4k2, Nsmce4a, Gli3, Dock7, M6pr, Rai1, Orc5, Ccdc122, Rbpjl, Nuggc, Mdga1, Ighv1-67, Vrk3, Dusp16, Dennd1b, Agap3, Cpsf4, Pla2g12a, Acmsd, Pggt1b, Srxn1, Ppp1r13b, Kdm4b, Man1a2, Serpine1,
Chmp4b, Yap1, Psmc2, G2e3, Fabp12, Dusp1, Shkbp1, Uqcrh, Zfp518a, Atad3a, Ctnna3, Pold3, H2bc3, Nol12, Rasal1, Ybx3, Fcho1, Coa6, Glul, Aqr, Smpd2, Prkag3, Mlst8, Prkg2, Enpp4,
Mdm4, Med21, Pgghg, Ssbp3, Dctd, Cmya5, Yae1d1, Wdr81, Cald1, Jmy, Krr1, Bod1l, Foxj3, Ccnyl1, Entpd1, Ift70a1, Mertk, Pcdh7, Eif2s3x, Oscp1, Creb1, Get3, Map1lc3b, Prpf31, Zfp984,
Smarca5, Lrrc27, Sh2b2, Parp3, Rprd1a, Meis1, Dlat, Nrp2, Rfx5, Smc6, Insr, Plod2, Mapk1ip1l, Tcf19, Rftn1, Fen1, Mre11a, Tial1, Khdc4, Sigmar1, Rps27l, Smyd5, Scrn2, Tuba1c, Pex19,
Bak1, Abca3, Kbtbd2, Pxk, Tmem167b, Champ1, Leo1, Usp35, Fcgr3, Prl3c1, Abl1, Spata6l, Ocel1, Trpm7, Fbxo30, Cers2, Erbin, Gpr27, Rpp25l, Arhgap1, Vps26c, Atl3, Amigo1, Myh9, Zzz3,
Dync1i1, Psd4, Espn, Metrnl, Acsl3, Tmtc2, Ap1ar, Rnf103, Tedc1, Bptf, Gm4861, Tarbp1, Parl, Eps15, Lamp1, Mrps23, Slc33a1, Magoh, Pxdc1, Stxbp1, Nyap1, Krcc1, Map2k3, Slc8b1, Gpr84,
Cul9, Rbm39, Pigw, Sart1, Ogn, Pcyt1a, Zfp770, H2ax, Kcnb1, Tpd52, Ccdc191, Pnldc1, Adam11, Pop5, Slc35a1, Arid3b, Samd1, Sumf1, Atg13, Fbxl21, Hsf2bp, Pmaip1, Ro60, Slc36a1, Iqank1,
Mrpl4, Sh2b1, Ldha, Kifc5b, Arl5b, Gm3625, Kcnn4, Mbd4, Nbea, Atp6v1e1, Epb41l2, Xirp1, Neil1, Pam, Asgr1, Dnajc19, Dcst1, Cd320, Zfp101, Vegfa, Gabpb1, Gtf2h3, Mpc1, Tram1, Gnai2,
Cmc2, Lysmd2, Armc6, Aldh1l1, Mtmr2, Mpnd, Gnaz, Zmiz1, Pilrb1, Phb1, Mgst3, Polr3f, N4bp2l2, Wasf1, Rrp1b, Sprr3, Crybg1, Sbk2, Scyl3, Nbeal2, Dnajb11, Tmbim4, Rnasek, Snrpe, Acvr1b,
Slc25a11, Elovl5, Fndc7, Pax9, Rest, Actr10, Sdccag8, Tmem63b, Smarcd2, Ddx50, Vamp3, Ascl4, Commd4, Ndufa5, Cdca7, Zfpm1, Nt5dc3, Rnf212, Zranb2, Mrpl55, Med7, Ltbp4, Nfs1, Rbbp6, Kcnip2,
Ddx43, Hs2st1, Elf2, Trim32, Pigg, Tbr1, Lpin2, Rnf207, Ikzf5, Abca1, Nufip2, Xkr6, Cadps2, Foxo6, Klhl42, Gm28047, Adad2, Rab24, Ilrun, Rmnd5a, Hspa8, Fth1, AW554918, Pdcd5, Rrm2b,
Atrnl1, Hmga2, Cenpu, Wwc2, Cep135, Gm8113, Per1, Ece1, Mrto4, Clcn7, Tardbp, Fdft1, Zmynd12, Col27a1, Xylt2, Ddx19a, Ddah2, Cspp1, Tiprl, Mrpl20, Agk, Sestd1, Svep1, Ppp1r9b, Camk2d,
Dmac2, Dazl, Tatdn3, Ctcf, Glrx2, Pomp, Kbtbd12, Schip1, Tef, Lrrc14, Nme6, Zeb2, Ell2, Tfip11, Trnt1, Atad2b, Ubfd1, Hoxa4, Camkmt, Agfg2, Il6ra, Cux1, Gpbp1, Timm9, Pip4k2a,
Commd6, Scaf8, Bcap29, Aimp2, Fem1a, Tigd4, Gtpbp6, Slc12a4, Mdn1, Map3k1, Tmem101, Fst, Ttc4, Elmo1, Tmem38b, Exosc8, Thoc1, Parp11, Aebp2, Ppp6r3, Gle1, Set, Kcnk6, Dyrk1a, Tlr1,
Babam2, Vps18, Ipo8, Engase, Vsig8, Srek1ip1, Nkx2-2, Shld1, Tex12, Ikbke, Hmg20a, Slc22a4, Cdipt, Surf2, Smad7, Psmd8, Slain2, Gm9978, Axdnd1, Rgs6, Pgbd5, Dnal4, Ift70a2, Tmem234, Arl15,
Cdk9, Zfp280b, Sdhaf3, Usp33, Polr1g, Ddo, Synm, Tpgs1, Srpk1, Zfp426, Nav3, Ewsr1, Prmt7, Trim52, Mrpl16, Med24, Cdc123, Ncoa2, Clk4, Gprasp3, Neurl2, Tmem131l, Zfp146, Fyn, Zfp62,
Lilrb4a, Acbd5, Zfp786, Inip, Neurl1a, Amdhd2, Zbtb44, Lrpap1, Ccne2, Apba3, Rbfox3, Fam171b, Ahi1, Mitd1, Smox, Slc35b1, Ephb3, Ywhaz, Inpp5a, Gm3667, Rnh1, Bcl11a, Zfp383, Foxred2, Kif2a,
Tspan5, Dcps, Zfp593, Snapc2, Cox15, Selenom, Pick1, Tbcb, Hsd17b7, Smcr8, Srsf2, Fgf2, Itpr1, Cdan1, Rims4, Fam161b, Flna, Tgif2, Samd8, Agfg1, Tmem191, Rmnd1, Pdxp, Mtres1, Efna1,
Lgals3, Nlgn2, Pnpla2, Brpf1, Eif3f, Rnf217, Unc80, Zfp704, Tmem220, Polr3g, Dlgap5, Supv3l1, Dennd5a, Vta1, Asl, Dohh, Irf2, Sell, Usp6nl, Prr3, Epha1, Fez1, Xbp1, Tada2a, Polr2d,
Nxph3, Mzf1, Focad, Efcab11, Rad51d, Dock5, Atp2c1, Acaca, App, Usf3, Cfp, Tmem44, Gtf3c3, Prrg3, Elmo2, Lrrk1, Uck2, Haus1, Otud4, Cenpl, Wdr7, Oxsr1, Dennd1c, Syt7, Dus4l,
Hspa4l, Krt7, Ssrp1, Mymx, Zfp790, Psmb2, Cdk11b, Lman1, Klf9, Tmem94, Ccdc90b, Wdr4, P2rx3, Ndufaf1, Yipf1, Mroh1, Kctd20, Hmgcr, Ddx25, Vsnl1, Tmtc4, Ttyh3, H2az1, Lrig1, Banf1,
Xpot, P2ry13, Tsr1, Catip, Tnfsf18, Usp16, Slc4a11, Mynn, Midn, Dvl2, Npr1, Tesc, Crbn, Mier2, Mdm2, Hs6st1, Fam217b, Pycr2, Pik3r1, Atp9b, Ccdc179, Anxa6, Slc25a44, Elavl4, Pih1d1,
Acsf3, Hcar2, Bud23, Ccni, H2bc1, Kdm8, Aldh7a1, Fam53b, Emc1, Elob, Spdye4b, Casz1, Tm9sf4, Tnf, 5730522E02Rik, Sik1, Gstm1, Trank1, Ptpre, Nmi, Adamtsl4, Vps4a, Cenpf, Crebrf, Slc24a3,
Trip13, Fbxl12, Nufip1, Trim3, Hexim2, Hoxa2, Zfp956, Heg1, Mapk8, Calcoco1, Mmut, Hoxa11, Crls1, Nprl2, Ubash3b, Gm37988, Baz1b, Tbc1d1, Eif2ak2, Dppa5a, C2, Gars1, H2ac13, Fgf5, Eif3k,
Letmd1, Ciz1, Arl2, Vps52, Gabbr1, Mtfr1, Kif7, Ascc3, Myo7a, Odc1, Dcun1d2, Ing4, C1qa, Isg20l2, Sec63, Spaca9, Cog2, Gmppa, Micu2, Gbp5, Kcnab1, Emx2, Rrad, Dnmt3a, Kctd6,
Usp31, Hps5, Itgb5, Son, Sardh, Ank3, Cyb561d1, Gata3un, Hnrnph3, Fndc1, Lcn2, Chadl, Prss44, Elf3, Slc49a4, Rbpj, Mbd2, Trmt10c, Ktn1, Bcl2l11, Slc7a6os, Fbl, Mis12, Gtf2h1, Ppif,
Retreg1, Eci2, Srsf1, Alg5, Uqcc4, Timp3, Lgi4, Catsperg1, Bysl, Nhlrc1, Nt5c3, Dhrs1, Hmcn1, Gorasp2, Ak9, Spag7, Baiap2, Sult2a4, Pde4a, Septin10, Fancc, Kyat1, Srgap1, Mns1, Zfp51,
H2bc12, Cyb5b, Pik3r3, Nmbr, Tent4a, Slc5a3, Usp1, Txndc11, Slc17a5, Adrb1, Mfap3l, Larp7, Inpp5d, Cdca2, Henmt1, Sympk, Mrps18a, Fbxw8, Aff1, Mrps12, Nvl, Lhcgr, Mrpl34, Ivns1abp, Trim11,
Mocos, Abhd5, H2aj, Megf10, Rgl2, Zbtb39, Dram1, Hnrnpk, Sowahc, Bzw1, Ddx54, Dna2, Sox30, Mcts2, Pvr, Fbrsl1, Ykt6, Hrob, Mboat7, Helq, Ap5m1, Atxn7l3b, Txnrd2, Tmem126b, Yars1,
Prdx5, Ap2s1, Psmc1, Rnf167, Gatc, Sash1, Hspbp1, Nfx1, Hrh1, Pxmp2, Fbxo3, Arf6, Ccl2, Cped1, Cnot9, Cldn1, Gjc1, Mrtfa, Aaas, Rufy2, Polm, Slc9a1, Pecam1, Drc12, Mrpl19,
Rasd1, Tefm, Zeb1, Myrf, Mrm3, Brdt, 4931422A03Rik, Ncbp2, Rtf2, Orai1, Fgd6, Rab13, Aco1, Klhl7, Sdc1, Cerk, Fbxo7, Tmem115, Fam8a1, Rfc1, Pla2g6, Trpc4ap, Nfib, Rab18, Tbc1d4,
Ufm1, Rita1, Prdm13, Rxylt1, Rspo4, Recql4, Peli2, Diras2, Lrsam1, Epc1, Bcl2l15, Bin2, Otos, Cdc20, Rpl32, Mars1, Ttc38, Kctd18, Gm27021, Fh1, Nfxl1, Cemip, Fis1, Padi4, Khdrbs1,
Fubp1, Kazald1, Cdc42bpb, Cdca7l, Ndufa13, Niban2, Myadm, Socs2, Zfp106, Hdac8, Clu, Rpl29, Zfp729b, Cog4, Chrm5, Cnr1, Tsen34, Paics, Uap1l1, Vps11, Polr1f, Fbxl4, Dtd2, Acss2, Proser2,
Cyp4f16, Pdcd6ip, Atg4c, Ciapin1, Peli1, Arid1b, Tgfb3, Ccdc158, Vdac3, Vgll4, Igtp, Dffb, Ndufs4, Msmb, Creb5, Nbr1, Lrrc3c, Caprin1, Rpap2, Otud6b, Plekha6, Fzd2, Ehbp1l1, Pank3, Stam2,
Nckap5l, BC024978, Exosc7, Arid3c, Tnfaip6, Agrn, Anapc10, Stag3, Ino80b, E2f2, Clp1, Saraf, Derl2, Plxna2, Cdc14b, Gipc2, Sf3b2, Prelid1, Cstb, Vmn1r88, Slc30a1, Cenpo, Coro1c, Zc3h10, Mpi,
Slc35f5, Slc25a36, Prkch, Dph7, Laptm5, Pate2, Lratd2, Gins4, Nsun5, Emc8, Slc7a15, Wdr43, Tob2, Hbq1b, Vsir, Sprtn, Zmynd15, Capstert, Chd8, Usp36, Naf1, Psap, Gask1b, Pdzd8, Krt80,
Fbxo40, Nifk, Alox12e, Bnip3, Bcas1, Ldaf1, Cdc7, Lig4, Fip1l1, Eif4g3, Rpl11, Gm28043, Ppp1r13l, Actr3b, Ly6k, Cebpz, Tnk2, Aig1, Smim3, Ppt2, Ube2d2a, Reep4, Ergic2, Itpa, Phlpp1,
Kctd11, Rab29, Nat8f2, Gar1, Cfap206, Morc2a, Urb2, Aco2, Slc13a1, Vps28, Timm13, 3110070M22Rik, Lmna, Slc2a6, Mdc1, Tbl2, Atp6v0a2, Heatr3, Rusc2, Il12b, Tnpo1, Mecr, Psip1, Slc38a1, Vps35l,
Slc68a2, Igsf11, Luc7l2, Arhgef17, Hoxd3, Rhot1, Ppp3ca, Telo2, Ccdc83, Cfap251, Hs3st5, Akr1c14, Cyp46a1, Ralgds, Zfp94, Amacr, Tmem170, Eipr1, Rhoq, Angpt1, Slc22a14, Las1l, Tfdp2, Enc1, Zswim7,
Cib1, Tmem223, Hacd2, Chka, Sirt3, Ccdc14, Ranbp9, Mad1l1, Akt3, Gatd1, Ca13, Ppp1r3e, Nup210, Arel1, Lrg1, Gsk3b, Saal1, Gm5444, Psrc1, Rps15a, Tgm2, Oip5, Ago1, Adrb2, Pet117,
Fam131b, Optn, Cox7a2, Bag2, Sim1, Hgf, Nup214, Itga8, Nme1, Laptm4a, Zfp961, Tnfsf14, Ccdc174, Eps8, Tlr2, Cyp27a1, Tbc1d14, Itgb4, Nfam1, Cmah, Ndst3, Irak3, Pex13, Fbn1, Gstm6,
Coq8b, Kif2c, Pard3b, Atp1a3, Sirt4, Bicdl2, St7, Ogfr, Lrtm1, Akip1, Dpagt1, Net1, Coq10b, Smn1, Srpra, Prxl2a, Gm10717, Ppp2r5b, Adnp, Arpc4, Hsp90ab1, Clns1a, Mapk10, Dclre1a, Ppp4r2,
Atp5mc2, Pnisr, Tub, Myo18a, Gtf3c1, Smim35, Mkrn3, Bbs1, Prkag2, Rhot2, Amz2, Mtg2, Arl1, Pdcd7, Pskh1, Ndufa10, Fgfrl1, Nr4a2, Rpl14, Rnf39, Abcd4, Rcc1l, Meaf6, Ankrd28, Hes1,
Ccdc88c, Pole3, Ddx19b, Csf1r, Artn, Nup133, Prmt3, Nsmce3, Fam162a, Dph1, Pex16, Lsm7, Gpatch8, Mtx2, Misfa, Fcf1, Syvn1, Slmap, Tfeb, Apba1, Gramd1b, Mrps15, Pik3ip1, Cnksr3, Ptpn22,
Foxn3, Gm20715, Aph1c, Coa3, Sucla2, Notum, Brwd1, Mmp2, Arid2, Smarcal1, Cox5a, Gatb, Nrbf2, Wdr12, Kidins220, Cox5b-ps, Elf1, Dlgap4, Sft2d1, Tm7sf2, Thoc6, Pnp, Slc2a7, B4gat1, Retreg2,
Bbs4, Cdk18, Sptlc1, Dhx33, Pcdh15, Senp5, Chmp1a, Bpnt1, Mettl25, Tmem184b, Osbp2, Gid8, Bsn, Bcl7c, Usp47, Lvrn, Pgd, Dnah17, Bud13, Tgfb2, Ramac, Usp48, Dcp1b, Necab2, Srp9,
Ppp1ca, Plaa, Stx3, Vdac1, Kiaa0895, Sharpin, Topbp1, Snx8, Vac14, Vcam1, Elovl2, H2-T13, Nop10, Ccne1, CN725425, Npdc1, Trim41, Papolb, Rps6ka1, Vav1, Commd5, Dok1, P4hb, Shfl, Prok2,
Sphk2, Elavl1, Ptp4a2, Sacm1l, Adam15, Gen1, Eif5, Ints5, Serf2, Cebpa, Ak2, Ccdc141, Ltc4s, Nkiras2, Abca14, Garre1, Map3k7, Mtnd1, Slc30a3, Cog3, Cwf19l2, Ctnnbl1, 4930522L14Rik, Por, Trappc6a,
Cpne5, Zfp638, Gm28557, Sp3, Taok3, Dguok, Aspa, Psma1, Ptrh2, Obox1, Hycc2, G3bp2, Utp20, Rufy1, Rpl13a, Zkscan16, Mrps10, Tmem98, Rps8, Commd7, Terb1, Cog8, 1700109H08Rik, Atosa, Tbxas1,
Rad9a, Gstp1, Arhgap22, Wdr5, Cpeb2, Vax2, Nwd1, Col4a5, Zfp451, Lhx2, Drg2, Gpr25, Dus1l, Pitpnm3, Pgs1, Gm11042, Zfp316, Ppip5k1, Sumo1, Fam227b, Thg1l, Il1f9, Lrrc28, Sqle, Tshr,
Ssna1, Ptpa, Lhpp, Art3, Arl6ip6, Tecr, Rnf25, Atl2, Ppwd1, Rasgrp4, Mapk1ip1, Ube2e3, Cdyl2, Chaf1a, Urgcp, Pus3, Ift140, Tex14, Fas, Heatr5a, Adra2b, Plpp2, Slc39a3, Fbxl6, Mettl21a,
Cideb, Sgf29, Zranb1, Repin1, Dop1b, Syt10, Btbd18, Rapgef2, Mfsd11, Dnase2a, Kdm3b, Spag5, Rsrp1, Dusp23, Zfp623, Onecut2, Mfsd2a, Tspan3, Get1, Tle4, Rad54l, Nnt, Ubr3, Phkb, Aurka,
Snf8, Mlf1, Zfp672, Tep1, Rpl7a, Dbndd2, Taf7, Zfp41, Snx29, Zfp511, Coro1a, Spopl, Slc35a4, Kat14, Tdrd12, Tmem14a, 4921504E06Rik, Lyzl6, Prmt9, Tox, Drc2, Nek4, Cacna2d2, Numb, Ube2z,
Asns, Ptcd2, Mtrr, BC051142, Cp, Ccnd2, Egln2, Trim80, Lyrm4, Pum2, Enkd1, Ptprj, Kctd12, Afg2a, Shcbp1l, Ttll8, Btbd7, Slc39a9, Gpd2, Sf3a2, Cyp2t4, Lztfl1, Fam216a, Meak7, Lsm5,
Armc2, Frs3, Angpt2, Virma, 1700010I14Rik, Zfp655, Nr6a1, Csrnp2, AI854703, Rhbdl2, Gga2, Dnttip2, Zfp958, Bcorl1, Mms22l, Pnmt, Slc6a17, Dgke, Spdl1, E2f3, Usp3, Tmed1, Rab21, Sack1d, Tnnt1,
Psma4, Trp53i11, Ppp2r1a, Xtbd1, Smc3, Fars2, Dhrs7, Pebp1, Anpep, Zfp105, Pde8a, Apbb2, Med6, Nip7, Tatdn2, Rpl35a, Cxcl9, Ica1, Elp1, Poglut1, Eif3a, Dab1, Hells, Adck2, Pdhb,
Fam133b, Uqcc1, Ddhd2, Noc2l, Grid1, Slc35f1, Ercc4, Cdc45, Atp6v1b2, Sprn, Spta1, Cc2d1b, Zbtb5, Serpinb1a, Eepd1, Mrpl58, Ube2j1, Ubb, Yjefn3, Hcfc2, Sfr1, Plcb1, Ifi27, Bacc1, Pbdc1,
Actr1a, Btrc, Dmrt3, Parp2, Tmem132e, Arap1, Atxn2l, Dusp8, Nup54, Gata3, Gypa, Dusp7, Ptch2, Morf4l2, Cdk19, Map2k5, Mzt2, Rnf7, Mt2, Ric8b, Atp2b4, D16Ertd472e, Armh1, Hacd4, Tcta,
Dnajb4, Fignl1, Stk40, Wdfy3, Gm43302, Tmem179b, Scamp3, Cirsr, Srrt, Cul2, Inhbc, Tbc1d31, Nasp, Ndufb7, Haus6, Zfand3, Icam1, Glmp, Bub1, Daglb, Majin, Zfp974, Ankrd46, Birc6, Lsm2,
Kif1b, Igf2r, Nat8f1, Baalc, Hpse, Ercc6l2, Kmt2b, Flvcr1, Krtap28-13, Ifi204, Odad3, Dnajc7, Hoxb3, Tpk1, Cux2, Msl2, Bspry, Atp5mj, Ipp, Slc1a4, Dhodh, Tdrd5, Tmem42, Fev, Tyw5,
Ctsc, Stk10, Cetn4, Gnb1, Ebf3, Tmcc2, Exosc5, Ints1, Selenop, Rbms1, Clec4b1, Col23a1, Tmem270, Mtfr2, Zcchc3, Map4k4, Sod1, Wnk1, Kif26a, Foxk1, Trip12, Slc25a45, Cers6, Nfix, Blvra,
Hipk4, Fam220a, Ddr2, Arid3a, Ippk, Mpc2, Tma16, Hormad2, Galt, Ostm1, Rrm1, Cramp1, Foxp2, Slc26a2, Ndel1, Hmgb2, Spaca1, Lpcat4, Glipr2, Plekhg5, Katnal1, Eif4g2, Shisa3, Acacb, Kdm4d,
Tut1, H2bc4, Sephs1, Maf1, Alkbh5, Gtf2h4, Accs, Dzank1, Wiz, Ndufb9, Atp1b3, Mrpl21, Dgat2, Pmm1, Rnf14, Flrt3, Cdk17, AU040320, Apaf1, Ankrd16, Dux, Nnmt, Nudcd3, Zfp507, Tomm22,
Plekhg2, Samd13, Adcy9, Dnpep, Slc39a6, Arhgef25, Rpl27, Tal1, Ccdc73, Gscdt, Ppp1r18, Polg, Cacng2, Zfp119b, Eif2s1, Lmnb1, Xrra1, Rsrc1, Zcchc8, Afp, Adss1, Wnt10b, Fastkd2, Shisa6, Mettl18,
Bin1, Pcdh9, Tada1, Nlrx1, Phf13, Kcnk2, Hjurp, Strc, Pcdhgb7, Ulk4, Fbxo46, H2-Q4, Rmp64, Ndufc2, Btbd16, Map4, Tph2, Loxl3, Rnase4, Esyt3, Fam47e, Mrpl33, Arpc3, Ube2l6, Cpne8,
Dnaaf19, Micu3, Lrch1, Rps2, Setd5, Reps1, Tesmin, Numbl, Trib1, Rps19bp1, Icam2, Iqch, Plk1, Arl6ip1, Sox6, Ercc2, Sinhcaf, Ckap5, Nudt5, Vps29, Ctsh, Ptchd3, Gpam, Gm21738, Zc3h7a,
Yod1, Smc5, Mat2b, Zbtb21, Tmem260, Igf2bp1, Pcp4, Itga9, Rsad1, Cfdp1, Maea, Hbp1, Fbf1, Fgf13, Nup107, Klf5, Keap1, Oma1, Nle1, Cog1, Rasgrp2, Nsrp1, Mrps24, Caskin2, Lbx1,
Gns, Pmvk, Vangl2, Pik3c3, Kcnc1, Tmem11, Psmd3, Btbd6, Prkab1, Polr3e, Sgo2, Nup50, Tom1l2, Rbl2, Gclm, Banp, Casp8, Smarcd1, Tfap4, Kif20b, Ttc21b, Prr19, Zfp608, Ddx49, Cnep1r1,
Tlcd1, Hhex, Kif22, Clcn6, Lrig2, Kcnj15, Ebf1, Bcs1l, Letm2, Vps4b, Cnnm4, Gpx8, Pou2f1, Arhgap11a, Dhrs7b, Tigd2, Mpz, Myadml2, Sgsm2, Grtp1, Tasor, Dnajc30, Dlg1, Bag6, Smim45,
Vwa5a, Mrpl11, Fbxo39, Ccdc71, 1700069L16Rik, Aktip, Srf, Tmem240, Pcsk4, Tmem267, Ctdnep1, Rpl9-ps1, Fastkd3, F10, Zfp524, Gps1, Pum3, Itprip, Setd1a, Trappc2b, Cd274, Pard3, Lpin1, Rspo2, Utp25,
Fam50b, Polq, Zp3, Ctdsp2, Abhd18, Tbcc, Pdcd2l, Itga4, Trim37, Hspb7, Mgrn1, Taf1b, Sgo2b, Tbc1d9, Rap1gap, Abca17, Mogat1, Spry1, Atp6v1c1, E2f8, Smim15, Cyb5r1, Taco1, P2ry14, Alyref,
Oga, Amigo2, Hipk3, Gls, Calm2, Mtarc2, Mbd5, A730049H05Rik, Polr2a, Gnl3, Rab3ip, Tmem106c, Fimp1, Map7d1, Lonp1, Myo9a, Mmaa, Ajm1, Ripk4, Mtpap, Xpo6, Fam178b, Zfp236, Tmppe, Ntrk1,
Tshz3, Foxj2, Prmt5, Hcrtr1, Cdiptos, Tm7sf3, Ikbkb, H2ac22, Sgce, Dtl, Clip1, Stk11ip, Rnf40, Bbc3, Mnt, Atpaf1, Tcf4, Guk1, Dgat1, Btbd9, Gm49342, Zbtb7b, Eeig2, Bud31, Mkln1,
Arpc1b, Derl1, Adamtsl1, Gm3336, Frmd6, Ext2, Rsbn1, Mtf2, Tpm2, Ppid, Gbp7, Fasn, Mff, Slc25a26, Diaph1, Pitx2, Urb1, C1galt1, Ca2, Cpsf6, Atf7, Slc4a2, Plcl2, 1700064H15Rik, Trappc11,
Foxc1, Dclre1c, Ca7, Marchf1, Idh3b, Ttc19, Eed, Atg3, Rint1, Trpv4, Btbd8, Rpp14, Tmc3, Fitm2, Akr1c19, Ido2, Cpt2, Rapgef6, Cnp, Park7, Orai2, Rchy1, Nr1d1, Mndal, Btg2,
Slc37a2, Spp1, Nlrp3, Trp53inp1, Cep290, Vti1a, Hspd1, Nav2, Top1mt, Cdca5, Thap7, Trps1, Cast, Thrap3, Gpatch3, Pno1, Ptpro, Mbtd1, Mga, Dpp3, Nrros, Shb, Fam89b, Mthfd1l, Pigc,
Psme3, Cdc25c, Ubr7, Pkp4, Tmed2, Crppa, Insm1, Cbx4, Soat2, Col1a1, Tmem41b, Elf5, Rev3l, Gatad2b, Borcs5, Rccd1, Rps7, Rpl23, Eaf1, Cfb, Slc60a2b, Irf9, Tamm41, Heatr6, Magi2,
Cdr2, Cox17, Pimreg, Atad2, Erbb3, Plscr2, Fbxo9, Wscd2, Ccin, A930002H24Rik, Gtf2f2, Zfp110, Snrnp35, Mccc2, Crb2, Abcg2, H2ac11, Tsc22d4, Rps6ka3, Tomm34, Hdc, Fndc3a, Fndc3b, Ciao3, Mars2,
Ndrg3, Rab8a, Mplkip, Mrps6, Mfn2, Lats1, Fntb, Slc7a10, Tab1, Atf5, Sf3a3, Cyp21a1, Caap1, Pnrc2, Chrna4, Anp32e, Casp7, Palb2, Tenm4, Npvf, Mettl2, Kctd19, Glce, Pold2, Hspa5,
Selenok, Arhgef2, Bloc1s5, Il16, Atxn7l2, Dner, Tbx3, Slit2, Spef2, Nkx2-1, Psmc4, Ndrg1, Canx, Tra2a, Vsig10, Man1b1, Etfbkmt, Med25, Bdh2, B4galnt2, Max, Spata22, Wdfy4, Phf24, Med31,
Kcnh3, Fbxo32, Ift122, Spata20, Mycl, Nectin1, Cog7, Sim2, Nudt13, Hspb6, Smim14, Mageb3, Rnf157, Blmh, Gm5113, Zc3h4, Arhgap45, Fpgs, Cstdc2, Serf1, Rnf26rt, Gpat2, Arl8b, Fancl, Trib2,
Sncb, Slc6a16, Tmem25, Btbd3, Bcl9, Tsc22d1, Lox, Ugt8a, Ubl3, Zfp707, Slc16a11, Tsc22d2, Echdc1, Celf5, Sertad1, Ccdc192, Ppp1r15b, Naa25, Kifc1, Rcor3, Fus, Pjvk, Pex6, Pomk, Il7r,
Celsr1, Slc25a22, Polr1h, Csnk1g3, Rac3, Slamf7, Csnk1e, Zfp646, Kctd13, Rbm34, P2ry2, Gsr, Phf5a, Zfp35, Zbtb8b, Sh3bp1, Rars1, Mphosph8, Plxnb2, Cdh22, Aldh9a1, Mier3, Vmn1r215, Rad51, Romo1,
Polr2e, Pign, Golim4, Defb23, Arb2a, Satb2, Esco2, Kansl3, Comtd1, Smu1, Dnm1, Grik4, Faap100, Ldb1, Ift52, Itgbl1, Taf12, Jph3, Thoc3, Kcnh1, Lonrf2, Ankib1, Ripply2, Xrcc2, Tsfm,
Coq6, Ruvbl2, Nab2, Napa, Ubr1, Tlcd4, Fubp3, Slc25a20, Amigo3, Rab10, Nsun2, Rapgef1, Lsm11, Agbl5, Hint3, Atxn10, Dnai4, Rasgrp1, Asrgl1, Dnm3, Gm10722, Stxbp5, Mid1, Il23a, Zfp637,
Fam53a, Aptx, Ercc5, Gna13, Tcf3, Foxa2, Golgb1, 2210016L21Rik, Cd69, Crlf2, Col2a1, Dusp4, Erh, Gm17655, Ggt1, Idi1, Pag1, Fuz, Zfp398, Tppp3, Exosc3, Dnmt3l, Rnf227, Slco1a6, Lmf2,
Eif4a1, Ctbp1, Clec16a, Btnl10, Spata31, Pitx3, Clcc1, Bckdha, Fbxo31, Ppig, Hgfac, Pheta1, AK157302, 4931429L15Rik, Dact3, Pigm, Ranbp1, Mafa, Gm11175, Dr1, Cdkn1a, Stum, Otud3, Tent2, Crem,
Ccnt1, Col11a2, Slc45a4, Sumo2, Ltbp2, Nudt9, Abhd11, Arhgap29, Fnbp4, Cenpp, Tmprss12, Dhx9, Tmem109, Map1lc3a, Susd4, Them4, Carf, Hoxc5, Clint1, Ogfod3, Polr2g, Ccdc62, Tpd52l1, Nme9, Adrm1,
Wfdc10, Pigu, Nptn, Ninj2, Zfp384, Fyttd1, Borcs6, Spout1, Zfp777, Apobec3, Pbx3, Zbtb17, Lemd2, Ercc8, Ppp1r14b, Apbb3, Zbtb45, Cenpw, Nop58, St3gal4, Qrich1, Nans, Sirt1, Zfp710, Gdf5,
Rnf4, Tnfrsf21, Hoxb8, Foxh1, Opa1, Plekha2, Zmpste24, Ano7, Nsf, Zfp54, Aamdc, Lima1, Lsp1, Pum1, Pcx, Ap4e1, Slc25a40, Polr1b, Cep104, Rad51c, Zfp759, Zfp36l1, Erlin2, Mast3, Zfp949,
Kif23, Rnps1, Dgkd, Dab2, Shmt1, Tmem39b, Dhx37, Gcn1, Ccdc116, Bpi, Tnfrsf11b, Acat1, Dcp2, Mpp2, Zfp292, Ostc, Gsto2, Aasdh, Dtwd2, Trim69, Cercam, Duoxa2, Fam117b, Acin1, Wwox,
Tomm20, Mei1, Hspa14, Syne3, Cop1, Shoc2, Cmtm4, Foxd2, Gba1, Taf6l, Dbt, Psmc6, Sqor, Pex11b, Ccny, Prkaa2, Asap2, Gpn3, Atg101, Ndufb3, Mpdu1, Herc2, Gbp9, Ypel5, Pabpc6,
Arhgap35, Ndufc1, 4930523C07Rik, Smarcc2, Kiz, Foxo3, Stat6, Fbxl20, Nr2c2ap, Rpp38, Nckap1, Cd46, Cyrib, Sugp2, Cep85, Eefsec, Fig4, Psmb10, Epg5, Syngr1, Foxp1, Cbr3, Kansl1, Stk36, Wscd1,
Pcdh1, Zyx, Ccl6, Mbnl1, Rad52, Crip1, Znrf1, Gtf2ird1, Tcte2, Utp23, Trap1, Dbf4, Rtel1, Gtf2b, Kcng3, Rgs1, Pdp1, Mapkapk5, Pds5b, Prpf4b, Slc5a6, Dapk1, Mov10l1, Mrpl2, Gm42688,
Ufl1, Myo1f, Fes, Sidt2, Rpl13, Ddost, Hdac7, Gm9936, Tnk1, Zfp202, Gk5, Cbfa2t3, Dcaf6, Zdhhc4, Tmem43, Gas2l3, Dicer1, Nedd4l, Akt2, Parp16, Ybx2, Cdin1, Rpl34, Map3k15, Gda,
Fxyd3, Gpcpd1, Ormdl2, Zc3h8, Plpp3, Anapc1, Atg10, Cenpm, Tstd3, Efcab6, Usp19, Exoc7, Tbc1d23, Rab11a, Cacna1c, Phtf2, Mvk, Zbed3, Ddx55, Bloc1s4, Camk1d, Lmo1, Dgcr6, Atp6v1g2, Nbn,
Abtb3, Gmfb, Adgre5, Yaf2, Prdx1, Rgs12, Zdhhc3, Mgat4b, Smim10l1, Ppdpf, Cdkn2a, Dbr1, Il1r1, Csnk2a1, Cldn34c1, Braf, Lancl1, H2ac8, Folr1, Nrtn, Syce2, Srebf2, Tmem219, Gm9949, Rragc,
Exosc9, Ripply3, B9d1, Emilin2, Diaph2, Coro7, Rhobtb3, Ddx52, Slc12a9, Synpo, Pknox2, Usp27x, Ctbp2, Mtif3, C2cd2, Snx19, Stk33, Ptpn14, Tdrd3, Myo19, Trpm3, Lat2, Slc2a3, Gcfc2, Ap1s1,
Insig2, Zfp677, Mrpl39, Zdhhc18, Myef2, Ccdc177, Pcmt1, Rbmyf6, Mgme1, Zscan12, Decr2, C1s1, Fgd3, Foxf1, Selenow, Sav1, 8030474K03Rik, Zfp11, Nol7, Erp44, Capzb, Rabif, Slc1a2, Exoc3, Rhbdf2,
Arl9, Snrnp27, Armc9, Rsl24d1, Ak8, Slc35e4, Mia2, Mocs3, Zfp341, Pde12, Cnpy4, Mrfap1, Slpi, Syt14, Ccl25, Rpl18, Dnajc13, Ablim1, Efr3a, Gli1, Zcwpw1, Ncln, Zfp558, Zbtb40, Map3k8,
Ccn2, Trp53rka, Polr2c, Prdm6, Cmpk2, Rabggtb, Ubc, Tgif1, Usp15, Ppox, Furin, Aar2, Arhgef10l, Rad18, Mfap5, Hsp90b1, Eif5a, Klc1, Arhgef37, Chchd2l2, Prickle4, Xntrpc, Cited2, Otx1, Psmg2,
Gm43517, Chrd, Srrm2, Usf2, Rnf220, Sap30bp, Fam107b, Kdm4c, Tmem87b, Tceanc2, Dlg5, Elk4, Wdr25, 9530068E07Rik, Faap20, Prox1, Siae, Pigo, Ankrd37, Get4, Calr, Gpalpp1, Zfat, Prdm9, Moap1,
Mex3b, Ubn2, Prpf18, Dnah10, Nt5c3b, Psmd7, Invs, B4galt7, Snx12, Mtx3, Cog5, Vegfd, Nostrin, Sike1, Map2k7, Lrrc36, Pde4d, Prrc2a, Clpx, Ess2, Psmd12, Fbxo42, Yy1, Lmbrd1, Adam10,
2210418O10Rik, Pstk, Hmgcs1, Bcl6, Olfml2b, Dync1li2, Atpaf2, Tsen15, Extl2, Bglap3, Aanat, Zc3hc1, Bap1, Rhog, Gm10447, Mef2c, Plbd1, Parp12, Kcnb2, Gm28308, Celf1, Macrod1, 4933430I17Rik, Tollip, Crim1,
Kifap3, Abcg1, Ndufa6, Ube2n, Dlx1, Myl12a, Qng1, Tmem53, Supt3, Ss18, Nprl3, Kctd15, Fbxo15, Ppm1h, Lrrc59, Ssbp4, Zfp69, Ddb1, Cbarp, Gtf3c5, Serac1, Gtf3c2, Ska1, Sulf1, Ppp1r3f,
Hmgxb4, Phf23, Tlk2, Tmub2, Ttc3, Gtsf1, Ttc39d, Zfyve21, Smg9, Fam98b, Psmb3, Has2, Brca1, Wdr70, Zfp512, Kntc1, Psen2, Gas7, Trub2, Dcaf13, Stc2, Septin9, Deaf1, Eif4e1b, Cdadc1,
Trim6, Lnpk, Septin2, Plbd2, Dctpp1, Cep44, Add1, Fbxo34, Tex48, Rnd3, Ift25, Zbed6, Fam171a2, Tbc1d9b, Tmem237, Faf2, Adcy10, Csnk2a2, Cldnd1, Arid1a, Mib2, Gpr3, Stau1, Prkar2b, 1810024B03Rik,
Ddhd1, Gorasp1, Tbrg1, Tacc3, Wnt11, H13, Rusc1, Ptcd1, Ufd1, Klf7, Hspbap1, Ankrd60, Raly, Ppan, Exosc4, Zfp850, Pax2, Smc2, Stil, Pold1, Fam168a, Tsr2, Atp5po, Ttc24, Tmem203,
Rps15, Wdr13, Daam1, Prr14, Nr2c1, Gnb3, Commd10, Atmin, Fgfr2, Bnip2, Rassf8, Nr3c2, Armc5, Cic, Pak1ip1, Pradc1, A630095N17Rik, C3, Ncapd2, Nceh1, Pemt, Ube2v1, Srd5a3, Nudt17, Wdr1,
Smpd4, Lrrc75a, Runx3, Copz1, Gm28041, Fstl3, Eea1, Bcam, Nsun3, Ints8, Rtca, Irf2bp1, Pdia6, Clic5, Pde7a, Ube2i, Mak16, Khnyn, Gm10308, Dusp2, Rpl35, Gstz1, Dclk1, Slc39a13, Capn1,
Bscl2, Sult2b1, Irf5, Psmd6, Gnaq, Hnrnpr, Zranb3, Slc35b2, Gm5134, Pih1d2, Ube2o, Tomm40l, Klhl22, Stxbp2, Nrxn2, Cfap45, Lfng, Sox13, Gpr180, Spo11, Slc7a7, Lnpep, Aire, Yipf4, St8sia4,
Cimip5, Igsf9, Wdr38, Aqp6, Nup35, Gde1, Vldlr, Nub1, Ecel1, Smg6, Mcfd2, Nae1, Susd3, Mgat5b, Trf, Oxsm, Ptp4a1, Rundc3b, Ndufa7, Cst3, Ccdc13, Tbk1, Prpf38b, Grk5, Lrrc8b,
Limk2, Mef2a, Glipr1, Svil, Ccdc28b, Bnc2, Ggh, Tsen54, Prpf38a, Tmem106a, Mettl9, Ssbp1, Ebpl, Top6bl, Lmbr1, Megf9, Mkks, Rbpms, Ddx20, Limk1, Pik3cb, Nol6, Ssx2ip, Strap, Kpna6,
Ccrl2, Arhgap10, Mttp, Tgds, Cln6, Zfp846, Map6, Nkx1-1, Irgm1, Sall3, Prdm16, Igfbp3, Pbld2, Cdk13, Tbcel, Stx17, Dnajc14, Txnip, Phox2b, Zbtb33, Ube3d, Tmem242, Foxs1, Kras, Csrp1,
Tmem131, Pygl, Zfp661, Usp28, Taf6, Bag5, Cops5, Anapc13, Polr2j, Katnip, Atp8b2, Atp1b2, Batf2
